Organism: Homo sapiens
Source: CellMarker 2.0
Tissue: Bronchial vessel
Condition: normal

Marker genes (4):
- MS4A1 (membrane spanning 4-domains A1): experiment (PMID 33208946)
- CD79A (CD79a molecule): experiment (PMID 33208946)
- CD24 (CD24 molecule): experiment (PMID 33208946)
- CD19 (CD19 molecule): experiment (PMID 33208946)

Cell type: B cell, Bronchial vessel
Cell Ontology: CL:0000236
Papers: A molecular cell atlas of the human lung from single-cell RNA sequencing. Nature 2020 (PMID 33208946)
